Organism: Bos taurus
Source: Gene Ontology annotations
Aspect: biological process
Evidence codes: IBA biological aspect of ancestor

Genes annotated directly: involved in, IBA (29):
- LOC112447878 (interferon beta-3)
- IFNE (interferon epsilon)
- LOC781948 (interferon omega-1)
- IFNB2
- IFNAB (interferon-alpha-B)
- IFN-TAU (interferon-tau-like)
- LOC784525 (interferon beta-2)
- IFNB3 (interferon, beta 3)
- IFNW1 (interferon, omega 1)
- GPR183 (G protein-coupled receptor 183)
- IFNAG (interferon alpha G)
- IFNAD (interferon-alpha-D)
- IFN-tau-c1 (interferon tau c1)
- P07348
- LOC523244 (interferon alpha-B-like)
- IFNAH (interferon alpha H)
- LOC132345931 (interferon alpha-H-like)
- INFAF (interferon alpha F)
- IFNT2 (interferon tau)
- IFNB1 (interferon, beta 1, fibroblast)
- IFNAC (IFN-alpha C)
- IFNT3 (interferon tau-3)
- A0A3Q1LPD3
- IFNAA (interferon alpha-A)
- LOC783912 (interferon alpha-H)
- IFNK (interferon kappa)
- LOC112445660 (interferon tau-1)
- LOC618947 (interferon alpha-B-like)
- LOC523509 (interferon omega-1)

Further genes annotated to more specific terms (20):
BATF, CD180, CD19, DLL1, DOCK10, EXOSC3, HMGB1, IL21, IRF8, LFNG, MFNG, NBN, NFKBIZ, NOTCH2, PHF14, POU2AF1, PTK2B, RNF168, RNF8, ST3GAL1

GO term: B cell activation involved in immune response
The change in morphology and behavior of a mature or immature B cell during an immune response, resulting from exposure to a mitogen, cytokine, chemokine, cellular ligand, or an antigen for which it is specific.
Identifier: GO:0002312
Parent terms: is a lymphocyte activation involved in immune response; is a B cell activation
Child terms with annotated genes: mature B cell differentiation involved in immune response (13); B cell proliferation involved in immune response (3); isotype switching (6)
